Gene set: endoderm development (GO:0007492)
Species: Drosophila melanogaster
Database: FlyEnrichr library GO Biological Process GeneRIF
Set type: genes linked to the term through PubMed papers that mention both

Genes (9):
- ths (thisbe)
- dve (defective proventriculus)
- drm (drumstick)
- hkb (huckebein)
- N (Notch)
- Tre1 (Trapped in endoderm 1)
- tll (tailless)
- pyr (pyramus)
- 192347
